CD44
Homo sapiens, miEAA, NPInter mature

microRNAs (50):
- hsa-miR-18b-3p
- hsa-miR-302a-3p
- hsa-miR-1205
- hsa-miR-222-3p
- hsa-miR-630
- hsa-miR-3129-5p
- hsa-miR-1178-3p
- hsa-miR-4252
- hsa-miR-1228-3p
- hsa-miR-205-3p
- hsa-miR-573
- hsa-miR-142-3p
- hsa-miR-637
- hsa-miR-544a
- hsa-miR-154-3p
- hsa-miR-422a
- hsa-miR-378a-3p
- hsa-miR-10b-3p
- hsa-miR-1299
- hsa-miR-126-3p
- hsa-miR-520b-3p
- hsa-miR-199b-5p
- hsa-miR-378c
- hsa-miR-4782-5p
- hsa-miR-378b
- hsa-miR-144-3p
- hsa-miR-598-3p
- hsa-miR-765
- hsa-miR-744-3p
- hsa-miR-553
- hsa-miR-296-3p
- hsa-miR-3138
- hsa-miR-148b-3p
- hsa-miR-328-3p
- hsa-miR-657
- hsa-miR-199a-5p
- hsa-miR-582-3p
- hsa-miR-493-5p
- hsa-miR-302d-3p
- hsa-miR-3132
- hsa-miR-15b-5p
- hsa-miR-512-3p
- hsa-miR-138-2-3p
- hsa-miR-3150a-3p
- hsa-miR-4264
- hsa-miR-767-3p
- hsa-miR-372-3p
- hsa-miR-186-3p
- hsa-miR-520c-3p
- hsa-miR-373-3p
